Organism: Schizosaccharomyces pombe
Source: PomBase single-locus phenotype annotations

Genes whose perturbation gives this phenotype (2):
- atg43 (mitophagy receptor Atg43): atg43-deltaC60 (partial_amino_acid_deletion, Not assayed or wild type, cell growth assay) PMID:33138913
- tom70 (TOM complex subunit Tom70): tom70delta (deletion, microscopy) PMID:30228203

Phenotype: decreased protein localization to mitochondrion, with diffuse cytoplasmic protein mislocalization
A cell phenotype observed in the vegetative growth phase of the life cycle in which the localization of a protein to the mitochondrion is decreased, and the protein is instead visible diffusely localized in the cytoplasm.
Identifier: FYPO:0007601
Synonyms: decreased protein localisation to mitochondrion, with diffuse cytoplasmic protein mislocalisation; decreased protein localization to mitochondrion, with diffuse cytoplasmic localization; decreased protein localization to mitochondrion, with diffuse cytoplasmic protein mislocalization during vegetative growth; reduced protein localization to mitochondrion, with diffuse cytoplasmic protein mislocalization
Parent terms: is a decreased protein localization to mitochondrion
